Organism: Mus musculus
Source: Alliance of Genome Resources disease annotations
Evidence codes: IEA electronic annotation

Associated genes (1):
- Neb (nebulin): implicated via orthology, IEA based on NEB (Hsa)

Disease: arthrogryposis multiplex congenita-6
An arthrogryposis multiplex congenita characterized by congenital joint contractures, dysmorphic facial features, distal skeletal anomalies with clenched hands and clubfeet, and edema with fetal hydrops and that has material basis in homozygous or compound heterozygous mutation in the NEB gene on chromosome 2q23.
Identifier: DOID:0070336
Synonyms: AMC6
Parent terms: is a arthrogryposis multiplex congenita
